# iron-sulfur cluster binding

Organism: Schizosaccharomyces pombe
Source: Gene Ontology annotations
Aspect: molecular function
Evidence codes: IBA biological aspect of ancestor; IDA direct assay; IEA electronic annotation; ISM sequence model; ISS sequence or structural similarity

Binding to an iron-sulfur cluster, a combination of iron and sulfur atoms.

Genes annotated directly (9):
- fep1 (Fe-sensing transcription factor Fep1): enables, IDA PMID:27444384
- rli1 (Fe-sulfur ATPase Rli1): enables, ISM
- SPOM_SPAC806.02C (iron-sulfur assembly component): enables, IEA; IBA
- etp1 (monooxygenase-ferredoxin fusion protein): enables, IDA PMID:12102630; IEA
- isu1 (Fe-sulfur cluster assembly protein Isu1): enables, IDA PMID:12102630; IEA
- nar1 (iron hydrogenase): enables, ISS
- fra2 (iron-sensor Fra2): enables, IBA
- nbp35 (Fe-sulfur cluster assembly ATPase Nbp35): enables, IEA; IBA
- isa1 (Fe-sulfur protein Isa1): enables, IDA PMID:27590019; IEA

Genes annotated directly: enables, IEA (11):
- bio2 (biotin synthase)
- cir2 (electron transfer flavoprotein-ubiquinone oxidoreductase)
- dre2 (anamorsin family protein)
- elp3 (elongator complex histone acetyltransferase subunit Elp3)
- glt1 (glutamate synthase Glt1)
- isa2 (Fe-sulfur protein Isa2)
- lip5 (lipoic acid synthetase Lip5)
- nfu1 (NifU-like protein nfu1)
- sdh2 (succinate dehydrogenase iron-sulfur subunit protein)
- sir1 (sulfite reductase beta subunit Sir1)
- tyw1 (wybutosine biosynthesis protein Tyw1)

Further genes annotated to more specific terms (16):
aco1 aco2 aif1 asp1 dph1 dph2 exo5 fxn1 grx4 grx5 hem15 leu2 lys2 myh1 rip1 SPOM_SPBC18E5.10

Identifier: GO:0051536
Synonyms: Fe/S binding; iron sulfur cluster binding; iron sulphur cluster binding; iron-sulphur cluster binding
Parent terms: is a metal cluster binding
Child terms with annotated genes: 2 iron, 2 sulfur cluster binding (16); 4 iron, 4 sulfur cluster binding (16)
